Gene set: OCUM1
Species: Homo sapiens
Database: Harmonizome dataset CCLE Cell Line Gene Mutation Profiles
Description: cell line derived from stomach (Cancer Cell Line Encyclopedia)
Set type: cell line
Association: gene-cell line associations by mutation of gene in cell line
Measurement: gene mutation by hybrid capture sequencing

Genes (106):
- ADAM28 (ADAM metallopeptidase domain 28)
- ADCK2 (aarF domain containing kinase 2)
- AFF3 (ALF transcription elongation factor 3)
- AKAP12 (A-kinase anchoring protein 12)
- AKAP9 (A-kinase anchoring protein 9)
- ALPK1 (alpha kinase 1)
- AMHR2 (anti-Mullerian hormone receptor type 2)
- ARHGEF10 (Rho guanine nucleotide exchange factor 10)
- ARID1A (AT-rich interaction domain 1A)
- AURKC (aurora kinase C)
- BCL10 (BCL10 immune signaling adaptor)
- BMP2K (BMP2 inducible kinase)
- CACNB2 (calcium voltage-gated channel auxiliary subunit beta 2)
- CDH1 (cadherin 1)
- CDKN2A (cyclin dependent kinase inhibitor 2A)
- CEP43 (centrosomal protein 43)
- CHIC2 (cysteine rich hydrophobic domain 2)
- CLTCL1 (clathrin heavy chain like 1)
- CREB3L2 (cAMP responsive element binding protein 3 like 2)
- CTBP2 (C-terminal binding protein 2)
- CTNNB1 (catenin beta 1)
- CYLD (CYLD lysine 63 deubiquitinase)
- DACH1 (dachshund family transcription factor 1)
- DIP2C (DIP2 acetate--CoA ligase C (putative))
- DNAH8 (dynein axonemal heavy chain 8)
- EGF (epidermal growth factor)
- EHBP1 (EH domain binding protein 1)
- EIF4A2 (eukaryotic translation initiation factor 4A2)
- EIF5A (eukaryotic translation initiation factor 5A)
- EPHA6 (EPH receptor A6)
- EPS15 (epidermal growth factor receptor pathway substrate 15)
- ERCC6 (ERCC excision repair 6, chromatin remodeling factor)
- ETV1 (ETS variant transcription factor 1)
- F8 (coagulation factor VIII)
- FLI1 (Fli-1 proto-oncogene, ETS transcription factor)
- FOXP1 (forkhead box P1)
- GLI3 (GLI family zinc finger 3)
- GPC3 (glypican 3)
- GRIA3 (glutamate ionotropic receptor AMPA type subunit 3)
- GUCY2C (guanylate cyclase 2C)
- HEPH (hephaestin)
- HIF1A (hypoxia inducible factor 1 subunit alpha)
- HIP1 (huntingtin interacting protein 1)
- HNF1A (HNF1 homeobox A)
- IGF1R (insulin like growth factor 1 receptor)
- ILK (integrin linked kinase)
- INHBA (inhibin subunit beta A)
- IRS1 (insulin receptor substrate 1)
- ITPR2 (inositol 1,4,5-trisphosphate receptor type 2)
- KAT6B (lysine acetyltransferase 6B)
- LAMA1 (laminin subunit alpha 1)
- LATS2 (large tumor suppressor kinase 2)
- MAF (MAF bZIP transcription factor)
- MAGEB16 (MAGE family member B16)
- MAML2 (mastermind like transcriptional coactivator 2)
- MAML3 (mastermind like transcriptional coactivator 3)
- MAP2K1 (mitogen-activated protein kinase kinase 1)
- MAP2K3 (mitogen-activated protein kinase kinase 3)
- MAP3K14 (mitogen-activated protein kinase kinase kinase 14)
- MAST1 (microtubule associated serine/threonine kinase 1)
- MCL1 (MCL1 apoptosis regulator, BCL2 family member)
- MECOM (MDS1 and EVI1 complex locus)
- MLLT1 (MLLT1 super elongation complex subunit)
- MYH1 (myosin heavy chain 1)
- MYLK (myosin light chain kinase)
- NCAM1 (neural cell adhesion molecule 1)
- NEK3 (NIMA related kinase 3)
- NPAP1 (nuclear pore associated protein 1)
- NPM1 (nucleophosmin 1)
- NPR1 (natriuretic peptide receptor 1)
- NR1H2 (nuclear receptor subfamily 1 group H member 2)
- NTRK3 (neurotrophic receptor tyrosine kinase 3)
- PAX3 (paired box 3)
- PGR (progesterone receptor)
- PIK3C2A (phosphatidylinositol-4-phosphate 3-kinase catalytic subunit type 2 alpha)
- PIK3C2G (phosphatidylinositol-4-phosphate 3-kinase catalytic subunit type 2 gamma)
- PLCG2 (phospholipase C gamma 2)
- PPM1E (protein phosphatase, Mg2+/Mn2+ dependent 1E)
- PRKCA (protein kinase C alpha)
- PRKDC (protein kinase, DNA-activated, catalytic subunit)
- RASGRF1 (Ras protein specific guanine nucleotide releasing factor 1)
- RBPJ (recombination signal binding protein for immunoglobulin kappa J region)
- RECQL4 (RecQ like helicase 4)
- RPS6KA5 (ribosomal protein S6 kinase A5)
- SACS (sacsin molecular chaperone)
- SKIL (SKI like proto-oncogene)
- SORL1 (sortilin related receptor 1)
- SOX10 (SRY-box transcription factor 10)
- SPEN (spen family transcriptional repressor)
- STK31 (serine/threonine kinase 31)
- TCERG1L (transcription elongation regulator 1 like)
- TEC (tec protein tyrosine kinase)
- TENM1 (teneurin transmembrane protein 1)
- TERT (telomerase reverse transcriptase)
- TFG (trafficking from ER to golgi regulator)
- TGFBR2 (transforming growth factor beta receptor 2)
- TMEM123 (transmembrane protein 123)
- TNFRSF10B (TNF receptor superfamily member 10b)
- TP53BP1 (tumor protein p53 binding protein 1)
- TP63 (tumor protein p63)
- TRIM33 (tripartite motif containing 33)
- TRIM37 (tripartite motif containing 37)
- TRPS1 (transcriptional repressor GATA binding 1)
- TTN (titin)
- VEGFC (vascular endothelial growth factor C)
- WRN (WRN RecQ like helicase)
